Organism: Caenorhabditis elegans
Source: WormEnrichr library GO Biological Process GeneRIF Predicted zscore
Set type: genes predicted for the term from their co-expression with genes already linked to it

Genes (200):
aat-3 afd-1 ain-2 ama-1 apa-2 attf-3 baz-2 bet-2 bltp-2 C06B8.7 C24A8.6 C52B9.8 cam-1 cbp-1 cdc-25.2 cdh-1 cdh-4 ced-11 chd-3 chd-7 cls-3 cmtr-1 cnt-2 coh-1 cpt-1
crb-1 csk-1 cst-2 daf-1 daf-19 daf-2 daf-3 daf-4 daf-8 ddr-2 din-1 dip-2 dlg-1 dpy-21 dpy-22 dpy-27 dpy-28 dys-1 ebax-1 efn-4 egl-27 elks-1 emb-5 epg-7 F26F12.3
F28C1.3 F39C12.1 F46H5.4 fln-2 fnip-2 frm-7 gck-4 gei-4 gei-8 gex-2 grk-1 hda-4 hecd-1 hgap-2 hmp-1 hmp-2 hmr-1 hpo-11 igcm-3 jac-1 jmjd-2 K09F5.6 K10C3.4 kpc-1 lat-1
ldb-1 let-418 let-526 let-711 let-765 lgl-1 lin-13 lin-14 lin-17 lin-59 lrk-1 lron-11 lrp-2 lst-6 M02E1.1 mab-20 madd-2 magi-1 mep-1 mig-38 miz-1 mml-1 mnk-1 mrck-1 mtm-3
mtm-5 myrf-2 ncam-1 nhl-2 nhl-3 nlr-1 nsy-1 nurf-1 ogt-1 olrn-1 par-1 phkb-1 piki-1 pis-1 pkn-1 plx-1 plx-2 pqn-15 pqn-41 pqn-65 pqn-80 pqn-87 prp-8 ptp-3 R04E5.8
rbc-1 rbc-2 rbr-2 rga-9 rig-4 rpi-2 rpm-1 sam-10 sax-3 sax-7 scd-1 sdc-3 sea-2 sel-2 set-16 shn-1 sma-1 sma-9 smk-1 snrp-200 snx-27 sop-2 sor-1 spat-3 spc-1
src-1 ssl-1 sup-26 sup-37 sur-2 syd-2 syg-1 T04C9.1 T24B8.7 tam-1 tbc-11 tbc-13 ten-1 tftc-1 tlk-1 tln-1 toca-1 toe-4 tol-1 top-2 trpp-9 trr-1 tsct-2 tub-2 unc-16
unc-26 unc-33 unc-34 unc-40 unc-44 unc-51 unc-70 unc-73 unc-84 vab-1 vab-15 vps-50 wdfy-3 wnk-1 xpo-1 Y32H12A.8 Y39G10AR.11 Y50D7A.8 Y60A3A.11 Y75B8A.19 Y75B8A.6 Y79H2A.3 zfp-1 zoo-1 ztf-6

Set: nuclear export (GO:0051168)
